Organism: Homo sapiens
Source: Enrichr library HuBMAP ASCT plus B augmented w RNAseq Coexpression
Set type: marker genes of a cell type
Resource: https://hubmapconsortium.github.io/ccf-asct-reporter/

Genes (106):
- ADGRE5 (adhesion G protein-coupled receptor E5)
- ALG13 (ALG13 UDP-N-acetylglucosaminyltransferase subunit)
- ANKRD49 (ankyrin repeat domain 49)
- B2M (beta-2-microglobulin)
- BCL2A1 (BCL2 related protein A1)
- BIRC3 (baculoviral IAP repeat containing 3)
- BTG1 (BTG anti-proliferation factor 1)
- CASP8 (caspase 8)
- CCDC59 (coiled-coil domain containing 59)
- CCL3 (C-C motif chemokine ligand 3)
- CCL4 (C-C motif chemokine ligand 4)
- CCNH (cyclin H)
- CCNL1 (cyclin L1)
- CD58 (CD58 molecule)
- CD69 (CD69 molecule)
- CD96 (CD96 molecule)
- CHIC2 (cysteine rich hydrophobic domain 2)
- CHMP1B (charged multivesicular body protein 1B)
- CLEC2B (C-type lectin domain family 2 member B)
- COQ10B (coenzyme Q10B)
- CREM (cAMP responsive element modulator)
- CSRNP1 (cysteine and serine rich nuclear protein 1)
- CWC25 (CWC25 spliceosome associated protein)
- CYP20A1 (cytochrome P450 family 20 subfamily A member 1)
- CYTIP (cytohesin 1 interacting protein)
- DAZAP2 (DAZ associated protein 2)
- DDIT4 (DNA damage inducible transcript 4)
- DERL2 (derlin 2)
- DUSP11 (dual specificity phosphatase 11)
- DUSP2 (dual specificity phosphatase 2)
- EAPP (E2F associated phosphoprotein)
- EIF1 (eukaryotic translation initiation factor 1)
- EIF4A3 (eukaryotic translation initiation factor 4A3)
- ELF1 (E74 like ETS transcription factor 1)
- FAM177A1 (family with sequence similarity 177 member A1)
- FLT3LG (fms related receptor tyrosine kinase 3 ligand)
- FOSB (FosB proto-oncogene, AP-1 transcription factor subunit)
- GADD45B (growth arrest and DNA damage inducible beta)
- GPR183 (G protein-coupled receptor 183)
- GTF2B (general transcription factor IIB)
- ICOS (inducible T cell costimulator)
- IFNG (interferon gamma)
- IL7R (interleukin 7 receptor)
- ING3 (inhibitor of growth family member 3)
- IRAK4 (interleukin 1 receptor associated kinase 4)
- IRF1 (interferon regulatory factor 1)
- ISG20 (interferon stimulated exonuclease gene 20)
- ISY1 (ISY1 spliceosome associated protein)
- JUNB (JunB proto-oncogene, AP-1 transcription factor subunit)
- KLF6 (KLF transcription factor 6)
- MAP3K8 (mitogen-activated protein kinase kinase kinase 8)
- MED30 (mediator complex subunit 30)
- MEI1 (meiotic double-stranded break formation protein 1)
- METTL23 (methyltransferase 23, arginine)
- NDUFV2 (NADH:ubiquinone oxidoreductase core subunit V2)
- NFKBIA (NFKB inhibitor alpha)
- NFKBID (NFKB inhibitor delta)
- NFKBIZ (NFKB inhibitor zeta)
- NGDN (neuroguidin)
- NMI (N-myc and STAT interactor)
- NR4A2 (nuclear receptor subfamily 4 group A member 2)
- OASL (2'-5'-oligoadenylate synthetase like)
- OSER1 (oxidative stress responsive serine rich 1)
- OSM (oncostatin M)
- P2RY10 (P2Y receptor family member 10)
- PATL2 (PAT1 homolog 2)
- PEBP1P3 (phosphatidylethanolamine binding protein 1 pseudogene 3)
- PHF11 (PHD finger protein 11)
- PIGA (phosphatidylinositol glycan anchor biosynthesis class A)
- PLK3 (polo like kinase 3)
- PPP1R15A (protein phosphatase 1 regulatory subunit 15A)
- PPP1R2 (protein phosphatase 1 regulatory inhibitor subunit 2)
- PSMB9 (proteasome 20S subunit beta 9)
- PSME1 (proteasome activator subunit 1)
- PTGER4 (prostaglandin E receptor 4)
- PTPN2 (protein tyrosine phosphatase non-receptor type 2)
- PTPN22 (protein tyrosine phosphatase non-receptor type 22)
- PYROXD1 (pyridine nucleotide-disulphide oxidoreductase domain 1)
- RAB27A (RAB27A, member RAS oncogene family)
- RAP1B (RAP1B, member of RAS oncogene family)
- RGS1 (regulator of G protein signaling 1)
- RHOH (ras homolog family member H)
- SERTAD1 (SERTA domain containing 1)
- SP100 (SP100 nuclear body protein)
- SP110 (SP110 nuclear body protein)
- SP140L (SP140 like nuclear body protein)
- STK17A (serine/threonine kinase 17a)
- STK17B (serine/threonine kinase 17b)
- SYF2 (SYF2 pre-mRNA splicing factor)
- TANK (TRAF family member associated NFKB activator)
- TMEM243 (transmembrane protein 243)
- TNF (tumor necrosis factor)
- TNFAIP3 (TNF alpha induced protein 3)
- TNFAIP8 (TNF alpha induced protein 8)
- TRAT1 (T cell receptor associated transmembrane adaptor 1)
- TRIM38 (tripartite motif containing 38)
- TRMO (tRNA methyltransferase O)
- UBE2D3 (ubiquitin conjugating enzyme E2 D3)
- UXT (ubiquitously expressed prefoldin like chaperone)
- WHAMM (WASP homolog associated with actin, golgi membranes and microtubules)
- WTAP (WT1 associated protein)
- ZC3H12A (zinc finger CCCH-type containing 12A)
- ZC3HAV1 (zinc finger CCCH-type containing, antiviral 1)
- ZFP36 (ZFP36 zinc finger CCCH-type)
- ZNF267 (zinc finger protein 267)
- ZNF394 (zinc finger protein 394)

Set: T Follicular Helper Cell (id:586)
